protein binding (part 24 of 61)
Homo sapiens, Gene Ontology annotations

Binding to a protein.

Identifier: GO:0005515
Synonyms: protein amino acid binding
Parent terms: is a binding
Child terms with annotated genes: SNARE binding (98); opsonin binding (21); complement binding (25); farnesylated protein binding (1); G-protein alpha-subunit binding (31); fibronectin binding (29); p53 binding (71); opsin binding (5); dystroglycan binding (12); signaling receptor binding (1356); calmodulin binding (123); lamin binding (17); profilin binding (12); beta-catenin binding (105); cytoskeletal protein binding (962); transcription factor binding (592); Wnt-protein binding (31); growth factor binding (128); enzyme binding (2112); protein domain specific binding (603); cytokine binding (142); clathrin binding (47); cyclin binding (32); hemoglobin binding (9); GTP-dependent protein binding (24); beta-2-microglobulin binding (11); kininogen binding (2); heat shock protein binding (133); translation initiation factor binding (33); G-protein beta-subunit binding (24); G-protein gamma-subunit binding (2); haptoglobin binding (2); ubiquitin-like protein binding (112); copper-dependent protein binding (2); GTPase activating protein binding (12); apolipoprotein binding (18); very-low-density lipoprotein particle binding (5); inhibin binding (4); nodal binding (6); co-receptor binding (13); histone binding (172); identical protein binding (2226); X11-like protein binding (1); ATP-dependent protein binding (7); SMC family protein binding (1); laminin binding (25); proteoglycan binding (40); angiostatin binding (4); phosphatidylinositol 3-kinase binding (27); insulin binding (5); insulin receptor substrate binding (13); transmembrane transporter binding (148); S100 protein binding (14); alpha-catenin binding (11); gamma-catenin binding (12); dynein light chain binding (9); dynein heavy chain binding (14); dynein intermediate chain binding (37); TRAIL binding (5); SMAD binding (79)
Aspect: molecular function
Further genes annotated only to more specific terms: 1014
Evidence codes: IDA direct assay; IMP mutant phenotype; IPI physical interaction; ISS sequence or structural similarity; TAS traceable author statement

Genes annotated directly, continued:
- ABCG5: enables, IPI with ABCG8 PMID:16870176; IPI with NCK1 PMID:17474147; IPI with ABCG8 PMID:27144356
- STK36: enables, IPI with SUFU PMID:10806483; IPI with SUFU PMID:25241761; IPI with ULK4 PMID:32707033; IPI with UniProtKB:G5E9A7 PMID:32814053; 5 more
- DCHS2 (dachsous cadherin-related 2): enables, IPI with GRID2IP PMID:36115835; IPI with MPDZ PMID:36115835; IPI with DLG4 PMID:36115835; IPI with APBA1 PMID:36115835; 16 more
- BORA: enables, IPI with AURKA PMID:16890155; IPI with BTRC PMID:18521620; IPI with AURKA PMID:18615013; IPI with PLK1 PMID:18615013; 5 more
- ECM1: enables, IPI with HSPG2 PMID:12604605; IPI with EFEMP1 PMID:19275936; IPI with LAMB3 PMID:19275936; IPI with PLSCR1 PMID:20870722; 29 more
- NQO2: enables, IPI with GORASP2 PMID:16189514; IPI with HSCB PMID:24606901; IPI with UniProtKB:A1L1C6 PMID:25416956; IPI with GORASP2 PMID:31515488; 5 more
- MATN1: enables, IPI with COMP PMID:15075323; IPI with UniProtKB:P02459 PMID:20729554
- EIF5 (eukaryotic translation initiation factor 5): enables, IPI with EIF2S2 PMID:21745818; IPI with EIF2S2 PMID:22813744; IPI with EIF1 PMID:22813744; IPI with EIF1AX PMID:24319994; 5 more
- DSTYK: enables, IPI with YWHAE PMID:36931259
- CTPS1 (CTP synthase 1): enables, IPI with CTPS2 PMID:28514442; IPI with CTPS2 PMID:32296183; IPI with CTPS2 PMID:33961781; IPI with CTPS2 PMID:35271311; 1 more
- SUSD4 (sushi domain containing 4): enables, IPI with UniProtKB:Q6FHY5 PMID:32296183; IPI with UBQLN2 PMID:32296183
- ECT2: enables, IPI with PRKCQ PMID:15254234; IPI with PARD3 PMID:15254234; IPI with PARD6B PMID:15254234; IPI with RACGAP1 PMID:16103226; 20 more
- CHAF1A: enables, IPI with PCNA PMID:15805117; IPI with PCNA PMID:16826239; IPI with NCK1 PMID:17474147; IPI with PIK3R1 PMID:17474147; 25 more
- PROCR: enables, IPI with F2R PMID:17299037; IPI with F2R PMID:20826780
- DGCR6: enables, IPI with FH PMID:32296183; IPI with KRTAP12-2 PMID:32296183; IPI with ESS2 PMID:32296183; IPI with INIP PMID:32296183; 1 more
- MED20 (mediator complex subunit 20): enables, IPI with MED29 (occurs in mediator complex) PMID:14576168; IPI with MED29 (occurs in mediator complex) PMID:15175163; IPI with MED18 PMID:24981860; IPI with MED18 PMID:25281560; 19 more
- COG1: enables, IPI with COG4 PMID:15047703; IPI with COG4 PMID:33961781
- DNTTIP2: enables, IPI with RNF8 PMID:32296183; IPI with CAVIN1 PMID:32296183; IPI with CEP70 PMID:32296183; IPI with PICK1 PMID:32296183; 1 more
- PIGK: enables, IPI with GPAA1 PMID:10793132; IPI with GPAA1 PMID:11483512; IPI with PIGT PMID:11483512; IPI with PIGS PMID:11483512; 8 more
- MBNL2: enables, IPI with SNRPA PMID:32296183; IPI with TIAL1 PMID:32296183
- DNAJC22: enables, IPI with UniProtKB:Q6FHY5 PMID:32296183
- SLC16A4: enables, IPI with TMEM237 PMID:32296183; IPI with REEP2 PMID:32296183
- CNNM4: enables, IPI with RBM4B PMID:15840172; IPI with COX11 PMID:15840172
- PRMT5: enables, IPI with CLNS1A PMID:11756452; IPI with WDR77 PMID:11756452; IPI with GRB2 PMID:12577067; IPI with UniProtKB:Q8BUV6 PMID:16087681; 67 more
- OTOGL: enables, IPI with HTT PMID:32814053
- SPG11: enables, IPI with AP5Z1 PMID:20613862; IPI with AP5B1 PMID:20613862; IPI with ZFYVE26 PMID:20613862; IPI with AP5S1 PMID:20613862; 20 more
- ERCC6L: enables, IPI with PLK1 PMID:20360068; IPI with HTT PMID:23275563; IPI with LMO4 PMID:25416956; IPI with PLK1 PMID:26496610; 7 more
- SLC27A5: enables, IPI with UniProtKB:Q6FHY5 PMID:32296183
- FPR2 (formyl peptide receptor 2): enables, IPI with UniProtKB:Q8IVG9 PMID:15465011; IPI with MARCO PMID:20141570; IPI with APOD PMID:32296183; IPI with LRRC25 PMID:32296183; 3 more
- MAB21L1: enables, IPI with SIAH1 PMID:25416956; IPI with PBX2 PMID:28514442; IPI with PBX2 PMID:33961781
- FKBP1B: enables, IPI with RYR2 (occurs in Z disc) PMID:10830164; IPI with RYR2 (occurs in Z disc) PMID:11237759; IPI with RYR2 (occurs in Z disc) PMID:23233753; IPI with REL PMID:25416956; 11 more
- CTBP1-DT (CTBP1 divergent transcript): enables, IPI with RAD51C PMID:35849344; IPI with PCNA PMID:35849344; IPI with H2AX PMID:35849344; IPI with ATR PMID:35849344; 1 more
- GIP: enables, IPI with GIPR PMID:17715056; IPI with SGTA PMID:25416956; IPI with ADAMTSL4 PMID:25416956; IPI with NOTCH2NLA PMID:25416956; 2 more
- SRGAP3 (SLIT-ROBO Rho GTPase activating protein 3): enables, IPI with HTT PMID:17500595; IPI with UniProtKB:O08838 PMID:25819436; IPI with UniProtKB:O35179 PMID:25819436; IPI with UniProtKB:O35964 PMID:25819436; 1 more
- TRIM44: enables, IPI with HINFP PMID:17577209; IPI with TRIM17 PMID:19358823; IPI with MAVS PMID:23460740; IPI with PBX3 PMID:25416956; 5 more
- CLMB: enables, IPI with PPP3CA PMID:16189514; IPI with UNC119 PMID:16189514; IPI with PPP3CA PMID:25416956; IPI with UNC119 PMID:25416956; 3 more
- CMTM5 (CKLF like MARVEL transmembrane domain containing 5): enables, IPI with PTPN9 PMID:21516116; IPI with ACSF2 PMID:21516116; IPI with GAD1 PMID:21516116; IPI with SUCLA2 PMID:25416956; 165 more
- SRMS (src-related kinase lacking C-terminal regulatory tyrosine and N-terminal myristylation sites): enables, IPI with DOK1 PMID:23822091; IPI with NCK2 PMID:32296183
- IL6ST: enables, IPI with UniProtKB:P42227 PMID:10982829; IPI with UniProtKB:Q2HRC7 PMID:11238858; IPI with IL6 PMID:12829785; IPI with LIF PMID:14527405; 34 more
- CHCHD10: enables, IPI with IMMT PMID:26666268; IPI with CHCHD2 (occurs in mitochondrion) PMID:27499296; IPI with CHCHD2 (occurs in mitochondrion) PMID:30496485; IPI with CHCHD2 (occurs in mitochondrion) PMID:30530185
- CHL1: enables, IPI with L1CAM PMID:32822567; IPI with L1CAM PMID:35922511
- ITGA2: enables, IPI with ITGB1 PMID:10397731; IPI with ITGB1 PMID:14681217; IPI with COL16A1 PMID:16754661; IPI with UniProtKB:P35282 PMID:16754960; 6 more
- NPSR1: enables, IPI with GRID2IP PMID:36115835; IPI with MPDZ PMID:36115835; IPI with DLG4 PMID:36115835; IPI with TJP1 PMID:36115835; 17 more
- SLC25A42: enables, IPI with KRT34 PMID:32296183; IPI with KRTAP10-8 PMID:32296183; IPI with KRT31 PMID:32296183; IPI with MTUS2 PMID:32296183
- GMEB1: enables, IPI with UniProtKB:O88873 PMID:10894151; IPI with TRAF3 PMID:32514408; IPI with GMEB2 PMID:33961781
- DZANK1: enables, IPI with NINL PMID:26485514
- HJURP: enables, IPI with CENPA (occurs in nucleus; occurs in cytoplasm; occurs in chromosome, centromeric region) PMID:19410544; IPI with CENPA (occurs in nucleus; occurs in cytoplasm; occurs in chromosome, centromeric region) PMID:19410545; IPI with CENPA PMID:20080577; IPI with CENPA (occurs in nucleus; occurs in cytoplasm; occurs in chromosome, centromeric region) PMID:21478274; 3 more
- GABRA3: enables, IPI with GPHN PMID:26613940
- EPHB3: enables, IPI with HSF2BP PMID:32296183; IPI with HPCAL1 PMID:32296183; IPI with DLG4 PMID:36115835; IPI with APBA1 PMID:36115835; 15 more
- SCARA5: enables, IPI with PSMB1 PMID:32296183; IPI with EHHADH PMID:32296183; IPI with RNF151 PMID:32296183; IPI with KANK2 PMID:32296183; 10 more
- UQCC6: enables, IPI with UQCRC1 PMID:32161263
- SUPT16H: enables, IPI with MCM4 PMID:16902406; IPI with SSRP1 (occurs in nucleus) PMID:16902406; IPI with SSRP1 (occurs in nucleus) PMID:19214185; IPI with SSRP1 (occurs in nucleus) PMID:24981860; 6 more
- TSC22D2: enables, IPI with NRBP1 PMID:22510880; IPI with WDR77 PMID:27337956; IPI with PKM PMID:27573352
- ACTN4: enables, IPI with PDLIM1 PMID:10753915; IPI with UniProtKB:Q8IVG9 PMID:15619032; IPI with SYNPO PMID:15841212; IPI with VCL PMID:15988023; 30 more
- MEAK7: enables, IPI with TRIP13 PMID:16189514; IPI with TRIP13 PMID:19060904; IPI with MTOR, MLST8 PMID:29750193; IPI with TRIP13 PMID:31515488
- SF3B4: enables, IPI with CD2BP2 PMID:15105431; IPI with NCK2 PMID:16189514; IPI with SS18L1 PMID:16189514; IPI with MAPK9 PMID:16189514; 66 more
- KRTAP5-4: enables, IPI with CYSRT1 PMID:32296183; IPI with GLRX3 PMID:32296183; IPI with NOTCH2NLC PMID:32296183; IPI with KRTAP5-9 PMID:32296183; 33 more
- COX6C: enables, IPI with HTT PMID:17500595; IPI with SAT1 PMID:32296183; IPI with HTT PMID:32814053
- GSDMA: enables, IPI with APOC1 PMID:32296183; IPI with APOC4 PMID:32296183
- PALB2 (partner and localizer of BRCA2): enables, IPI with BRCA2 (occurs in site of double-strand break) PMID:17420451; IPI with BRCA1 PMID:19369211; IPI with BRCA1 (occurs in site of double-strand break) PMID:19369211; IPI with BRCA2 (occurs in site of double-strand break) PMID:19369211; 30 more
- IFI44: enables, IPI with MAGEA11 PMID:32296183
- IFI35: enables, IPI with NMI PMID:10779520; IPI with NMI PMID:10950963; IPI with CLEC4G (occurs in cytoplasm) PMID:18624398; IPI with NMI PMID:26342464; 19 more
- RUNX3: enables, IPI with UniProtKB:Q99JB6 PMID:17377532; IPI with CTNNB1 (occurs in nucleus) PMID:18772112; IPI with TCF7L2 (occurs in nucleus) PMID:18772112; IPI with LCK PMID:20100835; 13 more
- CATSPER1: enables, IPI with TRIP6 PMID:16189514; IPI with MDFI PMID:16189514; IPI with KRTAP4-12 PMID:16189514; IPI with CHIC2 PMID:16189514; 131 more
- CIPC: enables, IPI with RABGEF1 PMID:25416956; IPI with NCK2 PMID:32296183
- RBAK: enables, IPI with EFEMP2 PMID:32296183; IPI with DRC4 PMID:32296183; IPI with AQP1 PMID:32296183; IPI with TXK PMID:32296183; 22 more
- HEMK2: enables, IPI with TRMT112 PMID:18539146; IPI with TRMT112 (occurs in nucleus; occurs in cytoplasm) PMID:18539146; IPI with TRMT112 (occurs in nucleus; occurs in cytoplasm) PMID:25851604; IPI with TRMT112 PMID:31061526; 4 more
- KLHDC8A: enables, IPI with NUDCD3 PMID:25036637; IPI with NUDCD3 PMID:28514442; IPI with NUDCD3 PMID:33961781
- MT-RNR2: enables, IPI with BAX PMID:12732850; IPI with IGFBP3 PMID:14561895; IPI with ACTN4 PMID:15619032; IPI with BCL2L11 PMID:15661735; 8 more
- FAM219A: enables, IPI with LIMS4 PMID:32296183
- RPUSD3: enables, IPI with KRTAP10-7 PMID:25416956; IPI with KRT31 PMID:25416956; IPI with CYSRT1 PMID:32296183; IPI with KRTAP1-1 PMID:32296183
- MAP3K11: enables, IPI with NF2 PMID:20890305; IPI with CDC42 PMID:20890305; IPI with UniProtKB:Q99IB8-PRO_0000045602 (occurs in host cell perinuclear region of cytoplasm) PMID:23857585; IPI with CDC42 PMID:25241761; 1 more
- DDX47: enables, IPI with GABARAP PMID:15977068; IPI with NOL8 PMID:16963496; IPI with AGO2 PMID:17932509; IPI with AGO1 PMID:17932509
- RPL31 (ribosomal protein L31): enables, IPI with CTCF PMID:24725430; IPI with UniProtKB:P19712-PRO_0000038050 PMID:24965446; IPI with GSN PMID:32814053; IPI with FGFR3 PMID:32814053; 10 more
- GRK5: enables, IPI with TACR1 PMID:17986524; IPI with NFKBIA PMID:19008357; IPI with UniProtKB:P97288 PMID:19661922; IPI with TP53 PMID:20124405
- LRRC32: enables, IPI with TGFB1 PMID:19651619; IPI with LAPTM4B PMID:26126825; IPI with TGFB1 PMID:28514442; IPI with TGFB1 PMID:30361387; 2 more
- KLRC1: enables, IPI with KLRD1 PMID:18083576; IPI with KLRD1 PMID:18448674; IPI with MAL PMID:25416956; IPI with PMP22 PMID:25416956; 48 more
- SPRY3 (sprouty RTK signaling antagonist 3): enables, IPI with UniProtKB:Q63572 PMID:17974561; IPI with UniProtKB:P51784 PMID:29293652; IPI with LCE2B PMID:32296183; IPI with HR PMID:32296183; 25 more
- FAM194C: enables, IPI with BIRC6 PMID:33961781
- DNAI7: enables, IPI with ABI2 PMID:32296183; IPI with NME7 PMID:32296183
- RBM17: enables, IPI with SAT1 PMID:16189514; IPI with SF3A2 PMID:17332742; IPI with HINFP PMID:17577209; IPI with SF3B1 PMID:17589525; 52 more
- GAD1: enables, IPI with GAD2 PMID:10671565; IPI with HAAO PMID:16189514; IPI with NCK1 PMID:17474147; IPI with CMTM5 PMID:21516116; 12 more
- MAPK9: enables, IPI with ATF7 PMID:10376527; IPI with MAPK9 PMID:15158451; IPI with UniProtKB:Q91Y80 PMID:15158451; IPI with WDR62 PMID:16189514; 97 more
- OSMR (oncostatin M receptor): enables, IPI with IL6ST PMID:24501689; IPI with JAK1 PMID:28514442; IPI with LHX2 PMID:32296183; IPI with SLC10A6 PMID:32296183; 8 more
- EEF1DP3: enables, IPI with EEF1G PMID:25416956; IPI with ADRB2 PMID:32814053; IPI with LAMP2 PMID:32814053; IPI with FGFR3 PMID:32814053; 6 more
- ADNP: enables, IPI with CBX5 PMID:20562864; IPI with CBX5 PMID:21888893; IPI with CBX1 PMID:21888893; IPI with CBX3 PMID:21888893; 10 more
- TPX2: enables, IPI with AURKA PMID:14580337; IPI with NCK1 PMID:17474147; IPI with PIK3R1 PMID:17474147; IPI with GRB2 PMID:17474147; 16 more
- BLK: enables, IPI with EGFR PMID:16273093; IPI with BANK1 (occurs in cytoplasm) PMID:21978998; IPI with HSP90AB1 PMID:22939624; IPI with EGFR PMID:24658140; 41 more
- SLC6A1: enables, IPI with HSF2BP PMID:32296183
- NIPSNAP1: enables, IPI with SQSTM1 PMID:20562859; IPI with GABARAP PMID:25126726; IPI with SQSTM1 PMID:34524948; IPI with SQSTM1 PMID:35271311
- LGALS4: enables, IPI with SLC28A3 (occurs in apical plasma membrane) PMID:26481311; IPI with GOLGA6L9 PMID:32296183; IPI with EYA2 PMID:32296183; IPI with HSF2BP PMID:32296183; 8 more
- LASP1: enables, IPI with TRIP13 PMID:16189514; IPI with MDFI PMID:16189514; IPI with TRIP13 PMID:19060904; IPI with MDFI PMID:19060904; 129 more
- PLEKHA2: enables, IPI with UTRN PMID:19786618; IPI with SNTB2 PMID:19786618; IPI with GIPC1 PMID:32296183; IPI with HSF2BP PMID:32296183; 41 more
- NOM1: enables, IPI with PPP1CC PMID:17965019; IPI with PPP1CA PMID:17965019; IPI with EIF4A3 (occurs in nucleus) PMID:21576267; IPI with SRPK2 PMID:32296183; 2 more
- RIPPLY2: enables, IPI with TFG PMID:25416956; IPI with SYNE4 PMID:25416956; IPI with KASH5 PMID:25416956; IPI with KASH5 PMID:27107012; 9 more
- ABHD1: enables, IPI with KASH5 PMID:25416956
- FBXO8: enables, IPI with GSTP1 (occurs in cytoplasm) PMID:31024008
- VAT1L: enables, IPI with UBXN2B PMID:25416956; IPI with SERPIND1 PMID:28514442; IPI with HTT PMID:32814053; IPI with SERPIND1 PMID:33961781
- KDM8: enables, IPI with RCCD1 PMID:24981860; IPI with UniProtKB:Q6FHY5 PMID:26871637; IPI with UniProtKB:Q6FHY5 PMID:32296183; IPI with IFT20 PMID:32296183; 5 more
- NTN4: enables, IPI with KRTAP5-9 PMID:21516116; IPI with KRTAP5-9 PMID:25416956; IPI with CYSRT1 PMID:32296183; IPI with CASK PMID:32296183; 9 more
- PPY: enables, IPI with CYSRT1 PMID:32296183
- MRPL44: enables, IPI with ABI2 PMID:25416956
- OPTN: enables, IPI with RAB8A PMID:15837803; IPI with UniProtKB:Q9I8D1 PMID:15837803; IPI with MYO6 PMID:15837803; IPI with TBC1D17 (occurs in cytoplasmic vesicle) PMID:16189514; 225 more
- TRIP12: enables, IPI with NAE1 PMID:18627766; IPI with MYC PMID:20208519; IPI with NPM1 PMID:20208519; IPI with CDKN2A PMID:20208519; 2 more
- DCAF17: enables, IPI with CUL4A, CUL4B, DDB1 PMID:16949367
- DHX38: enables, IPI with TERF2IP PMID:21044950; IPI with DHX16 PMID:22365833; IPI with RBM10 PMID:22365833; IPI with GPKOW PMID:22365833; 4 more
- BRD9 (bromodomain containing 9): enables, IPI with CATIP PMID:25416956; IPI with CATIP PMID:32296183
- CCR7: enables, IPI with RAMP1 (occurs in plasma membrane) PMID:39083597
- KBTBD7: enables, IPI with MAP1LC3B PMID:16169070; IPI with GABARAP PMID:20562859; IPI with GABARAPL2 PMID:20562859; IPI with CUL3 PMID:20562859; 34 more
- FYB2: enables, IPI with LCK, FYN, LCP2, SKAP1 PMID:27335501
- FZR1: enables, IPI with CDC27 PMID:10548110; IPI with MAD2L2 PMID:11459826; IPI with FBXO5 PMID:11988738; IPI with FBXO5 PMID:16921029; 25 more
- CYB5B: enables, IPI with UniProtKB:Q99IB8-PRO_0000045601 PMID:25616068; IPI with FRMD3 PMID:32296183; IPI with BNIP3L PMID:32296183; IPI with KCNK5 PMID:32296183; 41 more
- PJA2: enables, IPI with MFHAS1 PMID:28471450; IPI with TBC1D31 PMID:33934390
- F8: enables, IPI with VWF PMID:18492805; IPI with F9 PMID:26157780; IPI with VWF PMID:27749002; IPI with RYBP PMID:32814053; 3 more
- CMC2 (C-X9-C motif containing 2): enables, IPI with C1orf216 PMID:32296183; IPI with CTNNA3 PMID:32296183
- PURB: enables, IPI with ZNF497 PMID:32296183; IPI with LNX1 PMID:32296183; IPI with NABP1 PMID:32296183; IPI with AP1M1 PMID:32296183; 2 more
- CYB5A (cytochrome b5 type A): enables, IPI with UniProtKB:A0A6Q8PF08 PMID:32814053; IPI with KIF1B PMID:32814053; IPI with WFS1 PMID:32814053; IPI with GRN PMID:32814053; 1 more
- UBB: enables, IPI with STAMBP PMID:14755250; IPI with SMURF2 PMID:14755250; IPI with RNF11 PMID:14755250; IPI with UniProtKB:Q60592 PMID:14764729; 49 more
- IL2RG (interleukin 2 receptor subunit gamma): enables, IPI with IL21 PMID:12504082; IPI with NOTCH2NLA PMID:25416956; IPI with REEP6 PMID:28514442; IPI with NOTCH2NLA PMID:31515488; 5 more
- PRDM14: enables, IPI with CBFA2T2 PMID:20211142; IPI with RUNX1T1 PMID:20211142; IPI with ATPAF2 PMID:21516116; IPI with HEXIM2 PMID:21516116; 67 more
- RAB17: enables, IPI with TBC1D7 PMID:17646400; IPI with MAGEA1 PMID:25416956; IPI with FAM9B PMID:25416956; IPI with CSTPP1 PMID:25416956; 1 more
- SMPDL3B: enables, IPI with INSR PMID:31217420
- CAP1: enables, IPI with UniProtKB:Q2GHU2 PMID:19273555; IPI with CFTR PMID:26618866; IPI with CFTR PMID:29924966; IPI with UniProtKB:P0DTC3 PMID:33845483; 3 more
- SPEG: enables, IPI with PRMT1 PMID:25416956; IPI with HSF2BP PMID:32296183; IPI with UniProtKB:Q6FHY5 PMID:32296183; IPI with PRMT1 PMID:32296183; 1 more
- MFAP1: enables, IPI with PRPF3 PMID:22365833; IPI with IK PMID:22365833; IPI with SNIP1 PMID:22365833; IPI with NDC80 PMID:25416956; 108 more
- GRWD1: enables, IPI with CUL4B PMID:17041588; IPI with KAT7 PMID:18832067; IPI with METTL18 PMID:23349634; IPI with CDC6 PMID:25990725; 2 more
- RPAP1: enables, IPI with POT1 PMID:21044950; IPI with POLR2L PMID:25416956; IPI with POLR2L PMID:33961781; IPI with POLR2L PMID:40205054
- UBL7: enables, IPI with ERCC1 PMID:16189514; IPI with AP1G1 PMID:25416956; IPI with ERCC1 PMID:25416956; IPI with VBP1 PMID:25416956; 9 more
- MOAP1: enables, IPI with BCL2 PMID:11060313; IPI with UniProtKB:Q07813 PMID:11060313; IPI with BCL2L1 PMID:11060313; IPI with CAMK2D PMID:25416956; 11 more
- KHDRBS3: enables, IPI with RBMX PMID:10332027; IPI with KHDRBS1 PMID:10332027; IPI with RBMX PMID:10749975; IPI with KHDRBS1 PMID:10749975; 47 more
- FGD6: enables, IPI with YWHAH PMID:28514442; IPI with YWHAH PMID:33961781; IPI with YWHAH PMID:36931259
- HMGCR: enables, IPI with UBIAD1 PMID:23169578; IPI with UBIAD1 PMID:33961781
- TFEC: enables, IPI with NAPB PMID:25416956; IPI with DEFB127 PMID:25416956; IPI with SMCO4 PMID:32296183; IPI with LPAR3 PMID:32296183
- PHYHD1: enables, IPI with POT1 PMID:21044950
- CDCA3: enables, IPI with TRAF2 PMID:16189514; IPI with CTDSP1 PMID:16189514; IPI with CTDSP2 PMID:25416956; IPI with TRAF2 PMID:25416956; 16 more
- SLU7: enables, IPI with PPIL3 PMID:16189514; IPI with PRPF3 PMID:22365833; IPI with SF3B2 PMID:22365833; IPI with PRPF8 PMID:22365833; 24 more
- TRIM36: enables, IPI with GLRX3 PMID:25416956; IPI with EIF4A2 PMID:25416956; IPI with GRB7 PMID:25416956; IPI with ZNF417 PMID:25416956; 5 more
- ZNHIT3: enables, IPI with NUFIP1 PMID:25170085; IPI with NUFIP1 PMID:28335020; IPI with NUFIP1 PMID:28514442; IPI with NUFIP1 PMID:32296183; 1 more
- EPGN: enables, IPI with EGFR PMID:28988771; IPI with CXCL9 PMID:32296183; IPI with UniProtKB:Q08AM2 PMID:32296183; IPI with MTIF3 PMID:32296183; 1 more
- LRBA (LPS responsive beige-like anchor protein): enables, IPI with CTLA4 PMID:26206937; IPI with TOM1 PMID:31263572; IPI with CTLA4 PMID:33961781; IPI with CTLA4 PMID:40205054
- CPNE2: enables, IPI with TERF2IP PMID:21044950; IPI with SORBS3 PMID:25416956; IPI with TRIM27 PMID:25416956; IPI with REL PMID:25416956; 17 more
- SMC2: enables, IPI with LIG4 PMID:12589063; IPI with SMC4 (occurs in nucleus; occurs in cohesin complex) PMID:17113138; IPI with NCAPH PMID:17268547; IPI with NCAPH2 PMID:17268547; 9 more
- MYL2: enables, IPI with MYOC PMID:11773029; IPI with MYOC (occurs in perinuclear region of cytoplasm; occurs in stress fiber) PMID:11773029; IPI with USP6 (occurs in plasma membrane) PMID:16555005; IPI with IRX6 PMID:32296183; 1 more
- CENPT: enables, IPI with CENPW PMID:19070575; IPI with CENPW PMID:19533040; IPI with CENPW PMID:22304917; IPI with CENPW PMID:33961781
- GALT: enables, IPI with TRIP13 PMID:16189514; IPI with TNK2 PMID:25416956; IPI with TNK2 PMID:25910212; IPI with TRIP13 PMID:26871637; 6 more
- GJD4: enables, IPI with MPDZ PMID:36115835; IPI with DLG4 PMID:36115835; IPI with APBA1 PMID:36115835; IPI with TJP1 PMID:36115835; 16 more
- TTC32: enables, IPI with ZNF18 PMID:25416956; IPI with FBF1 PMID:25416956; IPI with ARID3A PMID:25416956; IPI with PRDM14 PMID:25416956; 4 more
- FAM107A: enables, IPI with MAP1A PMID:20543869; IPI with FSD2 PMID:25416956; IPI with TRIM37 PMID:25416956; IPI with KRT40 PMID:25416956; 17 more
- BIN2: enables, IPI with BIN1 PMID:10903846; IPI with RIN3 (occurs in mast cell) PMID:23185384; IPI with APPBP2 PMID:32296183; IPI with BIN1 PMID:33961781
- ZNF775: enables, IPI with CYSRT1 PMID:32296183; IPI with KRTAP10-8 PMID:32296183; IPI with MTUS2 PMID:32296183; IPI with FAM9A PMID:32296183; 6 more
- GABRA2 (gamma-aminobutyric acid type A receptor subunit alpha2): enables, IPI with EGFR PMID:35384245
- ZNF764: enables, IPI with MDFI PMID:16189514; IPI with SUFU PMID:16189514; IPI with SUFU PMID:28514442; IPI with SUFU PMID:31403225; 31 more
- TMEM220: enables, IPI with LRRC3B PMID:32296183; IPI with TMEM14B PMID:32296183
- CDK5RAP3: enables, IPI with SRPRB PMID:16169070; IPI with CDKN2A PMID:16173922; IPI with RELA PMID:17785205; IPI with UFL1 PMID:20164180; 16 more
- GSTCD: enables, IPI with KDM1A PMID:23455924; IPI with PRMT6 PMID:23455924
- RHOH: enables, IPI with GDI1 PMID:11809807; IPI with GDI2 PMID:11809807; IPI with ITGB1BP1 PMID:32296183; IPI with MTX2 PMID:32296183; 13 more
- RANBP2: enables, IPI with RAN PMID:10078529; IPI with RANGAP1 PMID:16204249; IPI with ERBB2 (occurs in cytoplasm) PMID:16314522; IPI with PRKN (occurs in nucleus) PMID:16332688; 20 more
- TRMT1: enables, IPI with MAGEA11 PMID:16189514; IPI with TERF1 PMID:21044950; IPI with MAGEA11 PMID:21516116; IPI with MAGEA11 PMID:25416956; 1 more
- TWF2: enables, IPI with TERF2IP PMID:21044950
- LCE1D: enables, IPI with CYSRT1 PMID:27107012; IPI with KRTAP1-5 PMID:27107012; IPI with UniProtKB:A2BDD9 PMID:32296183; IPI with CYSRT1 PMID:32296183; 52 more
- SUMO2: enables, IPI with CHD3 PMID:15383276; IPI with PIAS4 PMID:15383276; IPI with CHD3 PMID:16169070; IPI with PELP1 PMID:16169070; 28 more
- ACRV1: enables, IPI with PPT1 PMID:32814053; IPI with SPRED1 PMID:32814053; IPI with TSC1 PMID:32814053; IPI with CISD2 PMID:32814053; 1 more
- OTOP2: enables, IPI with CD79A PMID:32296183; IPI with GJA8 PMID:32296183; IPI with FATE1 PMID:32296183; IPI with TMEM237 PMID:32296183; 1 more
- RPP25L: enables, IPI with POP7 PMID:25416956; IPI with KLHL12 PMID:25416956; IPI with PNMA1 PMID:25416956; IPI with ARHGEF2 PMID:25416956; 11 more
- ZNF649: enables, IPI with SUV39H1 PMID:23455924; IPI with TRIM28 PMID:31403225; IPI with LMNA PMID:32814053; IPI with SPRED1 PMID:32814053; 2 more
- TIMM22: enables, IPI with TIMM29 PMID:27718247; IPI with CYSRT1 PMID:32296183; IPI with REEP4 PMID:32296183; IPI with TMEM14B PMID:32296183
- ATCAY: enables, IPI with STUB1 PMID:16275660; IPI with UniProtKB:D3Z7P3 PMID:16899818; IPI with GLS PMID:16899818; IPI with UniProtKB:P13264 PMID:16899818; 3 more
- ETV4: enables, IPI with UniProtKB:P14079 PMID:22458338; IPI with SMAD4 PMID:32296183; IPI with UniProtKB:Q6FHY5 PMID:32296183; IPI with NFE2L2 PMID:32911434
- MTX2: enables, IPI with TADA2A PMID:25416956; IPI with KASH5 PMID:25416956; IPI with RHOH PMID:32296183; IPI with KASH5 PMID:32296183; 2 more
- SYT6: enables, IPI with ZBTB43 PMID:25416956; IPI with FXR2 PMID:25416956; IPI with GOLGA2 PMID:25416956; IPI with TRIM32 PMID:25416956; 30 more
- FMNL3 (formin like 3): enables, IPI with NUDT1 PMID:32296183; IPI with GRID2IP PMID:36115835; IPI with MPDZ PMID:36115835; IPI with DLG4 PMID:36115835; 18 more
- CDC73: enables, IPI with POLR2A PMID:15923622; IPI with CTR9 PMID:15923622; IPI with PAF1 PMID:15923622; IPI with LEO1 PMID:15923622; 71 more
- MOS: enables, IPI with HOMER3 PMID:21516116; IPI with HSP90AB1 PMID:22939624; IPI with HSP90AA1 PMID:25036637; IPI with FKBP5 PMID:25036637; 74 more
- PCSK6: enables, IPI with RCN3 PMID:16433634; IPI with ZNF441 PMID:32296183; IPI with PCSK5 PMID:32296183
- KRT79: enables, IPI with KRT13 PMID:25416956; IPI with KRT38 PMID:25416956; IPI with KRT15 PMID:25416956; IPI with KRT33B PMID:25416956; 23 more
- STRN3: enables, IPI with STRN PMID:18782753; IPI with CTTNBP2NL PMID:18782753; IPI with TRAF3IP3 PMID:18782753; IPI with PPP2R1A PMID:19156129; 30 more
- VPS52: enables, IPI with RAB6A PMID:15878329; IPI with VPS53 PMID:15878329; IPI with VPS54 PMID:15878329; IPI with UniProtKB:Q9WMX2-PRO_0000037551 PMID:18985028; 135 more
- CANT1: enables, IPI with CLRN1 PMID:32296183; IPI with FAM209A PMID:32296183
- AKAP13: enables, IPI with YWHAZ PMID:15161933; IPI with YWHAB PMID:15691829; IPI with TGM2 (occurs in perinuclear region of cytoplasm) PMID:16301118; IPI with YWHAB PMID:21224381; 10 more
- PFN1: enables, IPI with UniProtKB:P68135 PMID:16531231; IPI with UniProtKB:P68135 PMID:17470807; IPI with HTT PMID:18573880; IPI with UniProtKB:P07830 PMID:18689676; 11 more
- TUBGCP2 (tubulin gamma complex component 2): enables, IPI with KIZ PMID:16980960; IPI with ATF5 PMID:26213385; IPI with SERTAD3 PMID:32296183
- RNF125: enables, IPI with RIGI PMID:17460044; IPI with MAVS PMID:17460044; IPI with UBE2E2 PMID:17460044; IPI with IFIH1 PMID:17460044; 3 more
- ZNF445: enables, IPI with NDEL1 PMID:31413325; IPI with NDEL1 PMID:33961781
- DDX41 (DEAD-box helicase 41): enables, IPI with NKAP PMID:22365833; IPI with SIAH1 PMID:25416956; IPI with CEP70 PMID:25416956; IPI with ERCC6 PMID:26030138; 6 more
- EVI2B: enables, IPI with MYADML2 PMID:32296183; IPI with PGRMC1 PMID:32296183; IPI with CDIPT PMID:32296183; IPI with VAMP4 PMID:32296183; 27 more
- SPOCK2 (SPARC (osteonectin), cwcv and kazal like domains proteoglycan 2): enables, IPI with ENKD1 PMID:32296183
- C20orf96: enables, IPI with CFAP74 PMID:28514442; IPI with CFAP74 PMID:33961781
- CYP4F22: enables, IPI with AQP6 PMID:32296183; IPI with MSMO1 PMID:32296183; IPI with TLCD4 PMID:32296183; IPI with REEP2 PMID:32296183
- KIF2A: enables, IPI with PSRC1 PMID:18411309; IPI with LARP1B PMID:25416956; IPI with FAM13C PMID:25416956; IPI with MRPL53 PMID:25416956; 8 more
- CD177 (CD177 molecule): enables, IPI with KCNIP3 PMID:16189514; IPI with KCNIP3 PMID:25416956; IPI with KCNIP3 PMID:32296183
- MATN2: enables, IPI with CACNA1A PMID:21078624; IPI with ATXN7 PMID:21078624; IPI with UniProtKB:O68704 PMID:21911467
- ZNF598: enables, IPI with RPS3 PMID:28065601; IPI with RPS10 PMID:28065601; IPI with RPS20 PMID:28065601; IPI with RPS3 PMID:28132843; 7 more
- CIAO2A: enables, IPI with CIAO1 PMID:16189514; IPI with CIAO1 PMID:24981860; IPI with CIAO1 PMID:25416956; IPI with CIAO1 PMID:32222833; 26 more
- PEX10: enables, IPI with PEX12 PMID:10562279; IPI with PEX12 PMID:10837480; IPI with PEX2 PMID:10837480; IPI with PEX5 PMID:10837480
- PRDM7: enables, IPI with TRAF1 PMID:25416956
- TMEM175: enables, IPI with AKT1 PMID:33505021; IPI with LAMP1 PMID:37390818; IPI with LAMP2 PMID:37390818
- ITGB4 (integrin subunit beta 4): enables, IPI with CD151 (occurs in hemidesmosome) PMID:10811835; IPI with DST PMID:11375975; IPI with DST PMID:12482924; IPI with COL17A1 PMID:12482924; 46 more
- RAPGEF5: enables, IPI with ANK3 PMID:33961781
- NUDT16L1: enables, IPI with TRAF2 PMID:25416956; IPI with PNMA1 PMID:25416956; IPI with TP53BP1 PMID:28241136; IPI with HNRNPH1 PMID:32296183; 17 more
- USP54: enables, IPI with ATXN1 PMID:16713569; IPI with EIF4E2 PMID:25416956; IPI with NXT2 PMID:25416956; IPI with CYSRT1 PMID:32296183; 90 more
- ALG3: enables, IPI with CREB3 PMID:21516116; IPI with CREB3 PMID:25910212; IPI with CREB3 PMID:29547901; IPI with OSBP PMID:29547901; 9 more
- VSTM2A: enables, IPI with ACAD8 PMID:33961781
- RABGAP1: enables, IPI with RABGAP1L PMID:20562859; IPI with GABARAPL1 PMID:20562859; IPI with GABARAPL1 PMID:22354992; IPI with MAP1LC3A PMID:22354992; 1 more
- GYPC: enables, IPI with EPB41 PMID:16669616; IPI with GPR42 PMID:32296183; IPI with TSPAN15 PMID:32296183; IPI with ABHD16A PMID:32296183; 26 more
- MC2R: enables, IPI with MRAP PMID:18077336; IPI with MRAP (occurs in plasma membrane) PMID:18840636; IPI with MRAP (occurs in plasma membrane) PMID:19151134; IPI with MRAP PMID:19329486; 6 more
- CAND1: enables, IPI with CUL1 PMID:12504025; IPI with CUL4A PMID:12504025; IPI with CUL5 PMID:12504025; IPI with CUL1 (occurs in ubiquitin ligase complex) PMID:12504026; 31 more
- ZNF285: enables, IPI with CARD10 PMID:32296183
- NCKIPSD: enables, IPI with FHOD1 PMID:15095401; IPI with NCK2 PMID:16189514; IPI with BAIAP2 PMID:16189514; IPI with UniProtKB:Q9QY17 PMID:16999739; 34 more
- CENPI: enables, IPI with RNF4 PMID:20212317; IPI with SENP6 PMID:20212317; IPI with CENPK PMID:24981860; IPI with CEP76 PMID:32296183; 2 more
- PDK1: enables, IPI with PKN2 PMID:17110931; IPI with PGK1 PMID:26942675; IPI with AKT1 PMID:27505672; IPI with AKT2 PMID:27505672; 3 more
- LINC01561: enables, IPI with GATB PMID:28514442; IPI with GATB PMID:33961781
- CFAP45: enables, IPI with ENKUR PMID:32296183; IPI with CFAP52 (part of epithelium of trachea) PMID:33139725; IPI with AK8 PMID:33139725
- MUC16: enables, IPI with MSLN PMID:14676194
- ZNF428: enables, IPI with HMGB1 PMID:29721183; IPI with HMGB2 PMID:29721183; IPI with HMGB1 PMID:31694235; IPI with HMGB2 PMID:31694235; 1 more
- HUWE1: enables, IPI with TP53 PMID:15989956; IPI with CDKN2A PMID:15989956; IPI with POLB PMID:19713937; IPI with MCL1 PMID:20023629; 16 more
- DLAT: enables, IPI with PDK3 PMID:15861126; IPI with PDK3 PMID:17683942; IPI with PDHB PMID:18206651; IPI with SIRT4 PMID:25525879; 4 more
- HYAL3 (hyaluronidase 3): enables, IPI with DAB1 PMID:25416956; IPI with BOLL PMID:32296183; IPI with CAMK2A PMID:32296183
- ADAM10: enables, IPI with MAD2L2 PMID:10527948; IPI with SH3D19 PMID:15280379; IPI with DLG1 (occurs in cerebral cortex) PMID:17301176; IPI with TSPAN12 PMID:19587294; 49 more
- MRPL17: enables, IPI with HNRNPF PMID:32296183; IPI with UBTD2 PMID:32296183
- TM4SF5: enables, IPI with SLC7A1 PMID:30956113; IPI with MTOR PMID:30956113; IPI with SLC38A9 PMID:30956113; IPI with SLC38A9 (occurs in ruffle membrane) PMID:30956113; 2 more
- CTSG: enables, IPI with KRT31 PMID:25416956; IPI with NOTCH2NLA PMID:25416956; IPI with CYSRT1 PMID:32296183; IPI with PICK1 PMID:32296183
- SRM: enables, IPI with TERF1 PMID:21044950
- BCL2L15: enables, IPI with SDCBP PMID:25416956; IPI with MEOX2 PMID:25416956; IPI with TEAD2 PMID:25416956; IPI with MANF PMID:28514442; 6 more
- MLLT6 (MLLT6, PHD finger containing): enables, IPI with CEBPG PMID:16189514; IPI with UBQLN4 PMID:16713569; IPI with UBQLN1 PMID:25416956; IPI with CEBPG PMID:28514442; 8 more
- ATP6V1E2: enables, IPI with ATP6V1G1 (occurs in nucleus) PMID:21516116; IPI with ATP6V1G1 (occurs in nucleus) PMID:25416956; IPI with BBLN PMID:25416956; IPI with ATP6V1G1 (occurs in nucleus) PMID:30021884; 5 more
